Organism: Canis lupus familiaris
Source: Gene Ontology annotations
Aspect: biological process
Evidence codes: IEA electronic annotation

Genes annotated directly: involved in, IEA (5):
CLEC12A, COL3A1, FOXP3, MC5R, PDCD1

Further genes annotated to more specific terms (79):
- A0A8I3S1U9
- A2M (alpha-2-macroglobulin)
- ACOD1 (aconitate decarboxylase 1)
- AHR (aryl hydrocarbon receptor)
- ALOX15 (arachidonate 15-lipoxygenase)
- ANXA1 (annexin A1)
- ARRB2 (arrestin beta 2)
- ASCL2 (achaete-scute family bHLH transcription factor 2)
- ATG12 (autophagy related 12)
- ATG5 (autophagy related 5)
- BANF1 (barrier to autointegration nuclear assembly factor 1)
- C4BPB (complement component 4 binding protein beta)
- CACTIN (cactin, spliceosome C complex subunit)
- CCR2 (C-C motif chemokine receptor 2)
- CD59 (CD59 molecule)
- CD69 (CD69 molecule)
- CLU (clusterin)
- CNOT7 (CCR4-NOT transcription complex subunit 7)
- DCST1 (DC-STAMP domain containing 1)
- DDX39A (DExD-box helicase 39A)
- DHX58 (DExH-box helicase 58)
- DRD2 (dopamine receptor D2)
- DTX4 (deltex E3 ubiquitin ligase 4)
- FER (FER tyrosine kinase)
- FOXJ1 (forkhead box J1)
- HAVCR2 (hepatitis A virus cellular receptor 2)
- IL2 (interleukin 2)
- IL27RA (interleukin 27 receptor subunit alpha)
- IL4I1 (interleukin 4 induced 1)
- INPP5D (inositol polyphosphate-5-phosphatase D)
- INS (insulin)
- ISG15 (ISG15 ubiquitin like modifier)
- JAK3 (Janus kinase 3)
- KLRD1 (killer cell lectin like receptor D1)
- LAG3 (lymphocyte activating 3)
- LOC100855476 (C4b-binding protein alpha chain-like)
- LOC102156626 (membrane cofactor protein-like)
- LOC490269 (complement receptor type 2)
- LOXL3 (lysyl oxidase like 3)
- METTL3 (methyltransferase 3, N6-adenosine-methyltransferase complex catalytic subunit)
- MKRN2 (makorin ring finger protein 2)
- NECTIN2 (nectin cell adhesion molecule 2)
- NLRC3 (NLR family CARD domain containing 3)
- NLRC5 (NLR family CARD domain containing 5)
- NLRP6 (NLR family pyrin domain containing 6)
- NMI (N-myc and STAT interactor)
- OAS1 (2'-5'-oligoadenylate synthetase 1)
- OAS3 (2'-5'-oligoadenylate synthetase 3)
- OTOP1 (otopetrin 1)
- PARP1 (poly(ADP-ribose) polymerase 1)
- PARP14 (poly(ADP-ribose) polymerase family member 14)
- PARP3 (poly(ADP-ribose) polymerase family member 3)
- PSMB4 (proteasome 20S subunit beta 4)
- PTPRC (protein tyrosine phosphatase receptor type C)
- RC3H1 (ring finger and CCCH-type domains 1)
- RC3H2 (ring finger and CCCH-type domains 2)
- SAMHD1 (SAM and HD domain containing deoxynucleoside triphosphate triphosphohydrolase 1)
- SAMSN1 (SAM domain, SH3 domain and nuclear localization signals 1)
- SELENOS (selenoprotein S)
- SERPING1 (serpin family G member 1)
- SLAMF1 (signaling lymphocytic activation molecule family member 1)
- SMAD7 (SMAD family member 7)
- SOCS5 (suppressor of cytokine signaling 5)
- SPI1 (Spi-1 proto-oncogene)
- STAT2 (signal transducer and activator of transcription 2)
- STAT5A (signal transducer and activator of transcription 5A)
- SUSD4 (sushi domain containing 4)
- TBX21 (T-box transcription factor 21)
- TGFB1 (transforming growth factor beta 1)
- TIGIT (T cell immunoreceptor with Ig and ITIM domains)
- TNFAIP3 (TNF alpha induced protein 3)
- TRAFD1 (TRAF-type zinc finger domain containing 1)
- TREX1 (three prime repair exonuclease 1)
- TRIM21 (tripartite motif containing 21)
- TTLL12 (tubulin tyrosine ligase like 12)
- USP15 (ubiquitin specific peptidase 15)
- USP38 (ubiquitin specific peptidase 38)
- USP5 (ubiquitin specific peptidase 5)
- VSIG4 (V-set and immunoglobulin domain containing 4)

GO term: negative regulation of immune response
Any process that stops, prevents, or reduces the frequency, rate or extent of the immune response, the immunological reaction of an organism to an immunogenic stimulus.
Identifier: GO:0050777
Synonyms: down regulation of immune response; down-regulation of immune response; downregulation of immune response
Parent terms: is a negative regulation of immune system process; is a negative regulation of response to stimulus; is a regulation of immune response
Regulates: negatively regulates immune response
Child terms with annotated genes: negative regulation of adaptive immune response (30); negative regulation of type 2 immune response (6); negative regulation of immune response to tumor cell (6); negative regulation of inflammatory response to antigenic stimulus (4); negative regulation of humoral immune response (12); negative regulation of mast cell activation involved in immune response (1); negative regulation of eosinophil degranulation (1); negative regulation of neutrophil degranulation (1); negative regulation of T-helper cell differentiation (13); negative regulation of innate immune response (42); negative regulation of T cell activation via T cell receptor contact with antigen bound to MHC molecule on antigen presenting cell (1)
